Organism: Homo sapiens
Source: Human Phenotype Ontology gene annotations

Genes with this phenotype in their diseases (2):
- SRCAP (Snf2 related CREBBP activator protein): Floating-Harbor syndrome (OMIM:136140, 1/9)
- TRPS1 (transcriptional repressor GATA binding 1): trichorhinophalangeal syndrome type I (OMIM:190350)

Phenotype: Ivory epiphyses of the distal phalanges of the hand
Distal epiphyses of the hand are hard and dense like ivory. Such an epiphysis has a uniformly dense appearance on radiographs.
Identifier: HP:0010252
Synonyms: Eburnated epiphyses of distal phalanges; Increased bone density of end part of the outermost hand bones
Parent terms: is a Ivory epiphyses of the phalanges of the hand; is a Abnormality of the epiphyses of the distal phalanx of finger; is a Sclerosis of distal phalanx of finger
